Organism: Homo sapiens
Source: Probes & Drugs

Targets (8):
- GRIN2A (glutamate ionotropic receptor NMDA type subunit 2A): biochemical pActivity 8.35
- GRIN2C (glutamate ionotropic receptor NMDA type subunit 2C): biochemical pActivity 8.35
- GRIN3B (glutamate ionotropic receptor NMDA type subunit 3B): biochemical pActivity 8.35
- GRIN2D (glutamate ionotropic receptor NMDA type subunit 2D): biochemical pActivity 8.35
- OPRM1 (opioid receptor mu 1): biochemical pActivity 5.47
- GRIN2B (glutamate ionotropic receptor NMDA type subunit 2B): biochemical pActivity 8.35
- GRIN3A (glutamate ionotropic receptor NMDA type subunit 3A): biochemical pActivity 8.35
- GRIN1 (glutamate ionotropic receptor NMDA type subunit 1): biochemical pActivity 8.35

Compound: BIII 277CL
